Gene list: lpar5b
Species: Danio rerio
Database: FishEnrichr library GO Biological Process 2018
Set type: genes annotated to a Gene Ontology biological process

Genes (34):
- gpr18 (G protein-coupled receptor 18)
- si:ch73-160i9
- si:ch211-240b21
- fpr1 (formyl peptide receptor 1)
- ghrh (growth hormone releasing hormone)
- ptger2a (prostaglandin E receptor 2a (subtype EP2))
- lpar6a (lysophosphatidic acid receptor 6a)
- ackr3b (atypical chemokine receptor 3b)
- ackr3a (atypical chemokine receptor 3a)
- cxcr4a (C-X-C motif chemokine receptor 4a)
- drd4a (dopamine receptor D4a)
- f2r2.1 (coagulation factor II thrombin receptor 2.1)
- kng1 (kininogen 1)
- drd3 (dopamine receptor D3)
- LOC101885604 (C3a anaphylatoxin chemotactic receptor)
- xcr1a.1 (chemokine (C motif) receptor 1a, duplicate 1)
- si:dkey-42l23
- ptgfr (prostaglandin F receptor (FP))
- gpr4 (G protein-coupled receptor 4)
- si:dkey-163m14
- ptger2b (prostaglandin E receptor 2b (subtype EP2))
- ccr9a (C-C motif chemokine receptor 9a)
- ccr10 (C-C motif chemokine receptor 10)
- cxcr4b (C-X-C motif chemokine receptor 4b)
- ccr9b (C-C motif chemokine receptor 9b)
- ptger1c (prostaglandin E receptor 1c (subtype EP1))
- calcr (calcitonin receptor)
- gpr17 (G protein-coupled receptor 17)
- f2rl1.1 (F2R like trypsin receptor 1, tandem duplicate 1)
- ccr11
- xcr1b
- LOC101882856
- ptger1b (prostaglandin E receptor 1b (subtype EP1))
- gpr184 (G protein-coupled receptor 184)
